GO term: cellular response to oxidative stress
Species: Aspergillus nidulans FGSC A4
Database: Gene Ontology annotations
Description: Any process that results in a change in state or activity of a cell (in terms of movement, secretion, enzyme production, gene expression, etc.) as a result of oxidative stress, a state often resulting from exposure to high levels of reactive oxygen species, e.g. superoxide anions, hydrogen peroxide (H2O2), and hydroxyl radicals.
Identifier: GO:0034599
Parent terms: is a response to oxidative stress; is a cellular response to chemical stress
Child terms with annotated genes: cellular response to reactive oxygen species (14)
Aspect: biological process
Evidence codes: IBA biological aspect of ancestor; IDA direct assay; IEA electronic annotation; IEP expression pattern; IGI genetic interaction; IMP mutant phenotype

Genes annotated directly (17):
- trr1 (thioredoxin-disulfide reductase trxR): acts upstream of or within, IEP PMID:19965775
- glr1 (glutathione-disulfide reductase glrA): involved in, IBA | acts upstream of or within, IEP PMID:19171936; IMP PMID:19171936
- ANIA_06024 (protein gstB): acts upstream of or within, IEP PMID:19171936
- sskA (protein sskA): acts upstream of or within, IMP PMID:18838792
- sidC (nonribosomal siderophore peptide synthase SidC): acts upstream of or within, IMP PMID:12828635
- ANIA_02846 (protein gpxA): involved in, IBA | acts upstream of or within, IEP PMID:19965775
- ANIA_02269 (protein steC): acts upstream of or within, IDA PMID:12622813; IMP PMID:12622813
- prxA: involved in, IBA; IEA | acts upstream of or within, IEP PMID:19965775
- ANIA_10562 (peptide-methionine-S-sulfoxide reductase): involved in, IBA; IEA | acts upstream of or within, IEP PMID:19373970; IMP PMID:19373970
- napA: involved in, IEA | acts upstream of or within, IMP PMID:18838792; IMP PMID:23154967
- sodA: involved in, IEA | acts upstream of or within, IEP PMID:12196195
- sidA: acts upstream of or within, IMP PMID:12828635
- ANIA_05046 (protein Anisin-1): involved in, IBA | acts upstream of or within, IMP PMID:22113351
- rgsA (protein rgsA): acts upstream of or within, IMP PMID:15228532
- hdaA (histone deacetylase HDA1): acts upstream of or within, IMP PMID:16215180
- sakA (mitogen-activated protein kinase hogA): involved in, IBA | acts upstream of or within, IDA PMID:12180932; IMP PMID:12180932
- atfA (bZIP transcription factor atfA): acts upstream of or within, IGI with AspGD:ASPL0000054117 PMID:21320182; IMP PMID:18838792; IMP PMID:20131067

Genes annotated directly: involved in, IBA (12):
- AN1805
- ANIA_01932 (peptide-methionine (R)-S-oxide reductase)
- ANIA_03065 (calmodulin-dependent protein kinase cmkB)
- ANIA_03973 (peroxiredoxin)
- ANIA_04215 (glutaredoxin)
- ANIA_04483 (protein cmkD)
- ANIA_05611 (carbonic anhydrase canA)
- ANIA_09464 (uncharacterized protein)
- ANIA_10223 (peroxiredoxin)
- ANIA_11510 (uncharacterized protein)
- cmkA
- mpkC (mitogen-activated protein kinase mpkC)

Genes annotated directly: involved in, IBA; IEA (6):
ANIA_04301, ANIA_07335, AN5440, ccp1, ANIA_08080, ANIA_08837

Genes annotated directly: involved in, IEA (17):
- schA (serine/threonine protein kinase SCH9)
- ANIA_07668 (L-methionine (R)-S-oxide reductase)
- ANIA_02343 (uncharacterized protein)
- ANIA_04304 (monothiol glutaredoxin GRX5)
- ANIA_00836 (D-arabinono-1,4-lactone oxidase)
- sitA (protein sitA)
- ANIA_04747 (uncharacterized protein)
- ANIA_03687 (peroxiredoxin family protein)
- ANIA_02030 (nitroreductase family protein)
- get3
- ANIA_07029 (AFG1 family ATPase)
- rsmA (protein rsmA)
- pim1
- ANIA_00879 (DUF1014 domain protein)
- ANIA_08860 (nucleoside triphosphates FAP7)
- tah18 (NAPDH-dependent diflavin reductase)
- ANIA_01853 (nitroreductase family protein)

Further genes annotated to more specific terms (11):
sod2, katG, ANIA_05324, ste20, ANIA_06045, ANIA_01131, tpsA, ANIA_04010, catA, srrA, ANIA_00785
